# phosphoglucomutase activity

Organism: Caenorhabditis elegans
Source: Gene Ontology annotations
Aspect: molecular function
Evidence codes: IBA biological aspect of ancestor; IEA electronic annotation

Catalysis of the reaction: alpha-D-glucose 1-phosphate = alpha-D-glucose 6-phosphate.

Genes annotated directly (1):
- pgm-1 (phosphoglucomutase (alpha-D-glucose-1,6-bisphosphate-dependent)): enables, IEA; IBA

Identifier: GO:0004614
Parent terms: is a intramolecular phosphotransferase activity
